DISEASES Experimental Gene-Disease Association Evidence Scores
Organism: Homo sapiens
Source: Harmonizome
disease gene evidence scores by integrating experimental data (GWAS)

SLK, TNRC6B, BET1L, IGF1 (organ system benign neoplasm; A benign neoplasm that is classified by the organ system from which it is arising from. (Human Disease Ontology, DOID_0060085))
SLK, TNRC6B, BET1L, IGF1 (uterine benign neoplasm)
TF, HFE, TMPRSS6 (iron deficiency anemia)
SLK, TNRC6B, BET1L, IGF1 (benign neoplasm; A disease of cellular proliferation that results in abnormal growths in the body which lack the ability to metastasize. (Human Disease Ontology, DOID_0060072))
SLK, TNRC6B, BET1L, IGF1 (reproductive organ benign neoplasm; An organ system benign neoplasm that is located_in reproductive system organs. (Human Disease Ontology, DOID_0050622))
FBN1, DAB2IP (aortic aneurysm; An aortic disease that is characterized by an enlargement (dilation) of the aorta to greater than 1.5 times normal size. (Human Disease Ontology, DOID_3627))
CCDC88B, ANXA11, KCTD12, GRIK4, PPTC7 (hypersensitivity reaction type iv disease)
C12orf42 (coronary restenosis)
PABPC1 (premature ovarian failure; An ovarian disease where ovaries do not produce estrogen despite high levels of circulating gonadotropins in women under 40. (Human Disease Ontology, DOID_5426))
PROCR, DNAJC6, MYH7B, LINGO1, ELMO1, FRMD6 (blood coagulation disease)
PLCB1, C8orf34 (non-small cell lung carcinoma; A lung carcinoma that is characterized as any type of epithelial lung cancer other than small cell lung carcinoma. (Human Disease Ontology, DOID_3908))
TIMMDC1, JMJD1C, REEP3, FAM169BP, VTCN1 (juvenile rheumatoid arthritis; A rheumatoid arthritis that involves an autoimmune disease onset in children under 16 which attacks the healthy cells and tissue of located_in joint. (Human Disease Ontology, DOID_676))
MST1, BCL2L11, UBL3, CALCOCO1 (biliary tract disease)
APOL2 (chronic kidney failure)
C12orf42 (coronary stenosis)
MST1, BCL2L11, UBL3, CALCOCO1 (bile duct disease)
DNAH11, ULK4, DTNB (multiple myeloma; A myeloma that is located_in the plasma cells in bone marrow. (Human Disease Ontology, DOID_9538))
C6orf15, NLRC5, CDC42BPB, POLR1D, BACH2 (non-hodgkin lymphoma; A lymphoma that is characterized as any kind of lymphoma except Hodgkin's lymphoma. (Human Disease Ontology, DOID_0060060))
KIF16B, SLC12A2, FGF12, CDKAL1 (small intestine cancer; An intestinal cancer that is located_in the small intestine. (Human Disease Ontology, DOID_10154))
RCSD1, CLEC14A, PPP4R2, TENM1, LZTS1, SETBP1 (intermediate coronary syndrome)
PRL, BARD1, LMO1, HACE1, LIN28B, HSD17B12 (autonomic nervous system neoplasm; A peripheral nervous system neoplasm that is located_in the autonomic nervous system. (Human Disease Ontology, DOID_2621))
ROBO1, ALCAM, PDK1, PHACTR2, DCLK3, F13B (impotence)
